Compounds and their targets, DGIdb
Organism: Homo sapiens

MRS-1477: TRPV1 (modulator; GuideToPharmacology)
SET2: TRPV2 (blocker; GuideToPharmacology)
NSC-677436: TRPV3 (DTC); TRPV4 (DTC); TRPC5 (DTC)
SAR292833: TRPV3 (TTD)
KS0365: TRPV3 (activator; GuideToPharmacology)
ISOCHLOROGENIC ACID A: TRPV3 (blocker; GuideToPharmacology)
FORSYTHOSIDE B: TRPV3 (blocker; GuideToPharmacology)
TRPVICIN: TRPV3 (blocker; GuideToPharmacology)
VERBASCOSIDE: TRPV3 (blocker; GuideToPharmacology)
ASPIRIN-TRIGGERED RESOLVIN D1: TRPV3 (blocker; GuideToPharmacology); FPR2 (agonist; GuideToPharmacology)
ISOPENTENYL PYROPHOSPHATE: TRPV3 (blocker; GuideToPharmacology); MVK (inhibitor; GuideToPharmacology); FDPS (inhibitor; GuideToPharmacology)
COMPOUND 74A [PMID: 27077528]: TRPV3 (inhibitor; GuideToPharmacology)
QUINAZOLIN-4(3H) DERIVATIVE 36: TRPV4 (activator; GuideToPharmacology)
4α-PDD: TRPV4 (activator; GuideToPharmacology)
RN1747: TRPV4 (activator; GuideToPharmacology)
GSK1016790A: TRPV4 (activator; GuideToPharmacology)
NSC151066: TRPV4 (blocker; GuideToPharmacology)
RN-9893: TRPV4 (blocker; GuideToPharmacology)
HC067047: TRPV4 (blocker; GuideToPharmacology)
NSC212069: TRPV4 (blocker; GuideToPharmacology)
RN1734: TRPV4 (blocker; GuideToPharmacology)
NSC600684: TRPV4 (blocker; GuideToPharmacology)
GSK2193874: TRPV4 (blocker; GuideToPharmacology)
GSK2798745: TRPV4 (inhibitor; ChEMBL, GuideToPharmacology, TTD)
CIMIFUGIN: TRPV4 (inhibitor; GuideToPharmacology)
GSK-BZ DERIVATIVE 2B: TRPV4 (inhibitor; GuideToPharmacology)
TETRAHYDROCANNABIVARIN: TRPV5 (inhibitor; GuideToPharmacology); TRPV6 (inhibitor; GuideToPharmacology)
GSK3527497: TRPV6 (inhibitor; GuideToPharmacology)
TRPV6 INHIBITOR CIS-22 A: TRPV6 (inhibitor; GuideToPharmacology)
SOR-C13: TRPV6 (inhibitor; GuideToPharmacology, TTD)
FGI-101-1A6: TSG101 (inhibitor; ChEMBL, TTD)
CREAM: TSHB (NCI)
ANTIEMETIC AGENT: TSHB (NCI)
THERAPEUTIC ESTROGEN: TSHB (NCI); HSPB1 (NCI)
SN-1,2-DIDECANOYLGLYCEROL: TSHB (NCI); PRL (NCI)
UH-232: TSHR (DTC)
4-CHLORO-BENZOIC ACID: TSHR (DTC)
COUMARIN-3-CARBOXYLIC ACID: TSHR (DTC)
KINETIN: TSHR (DTC)
METHYL 2-(2-METHOXYBENZAMIDO)BENZOATE: TSHR (DTC)
